Kinase: IRAK4 (interleukin 1 receptor associated kinase 4)
Species: Homo sapiens
Database: KEA3, STRING.bind library
Content: physical partners from STRING

Interacting proteins (72):
- NFKBIA (NFKB inhibitor alpha)
- TRAF3 (TNF receptor associated factor 3)
- GRID2IP (Grid2 interacting protein)
- UBE2E1 (ubiquitin conjugating enzyme E2 E1)
- TLR7 (toll like receptor 7)
- REL (REL proto-oncogene, NF-kB subunit)
- IL33 (interleukin 33)
- PDZD2 (PDZ domain containing 2)
- PDZRN4 (PDZ domain containing ring finger 4)
- IGDCC3 (immunoglobulin superfamily DCC subclass member 3)
- CASK (calcium/calmodulin dependent serine protein kinase)
- A1BG-AS1 (A1BG antisense RNA 1)
- HMGB1 (high mobility group box 1)
- PATJ (PATJ crumbs cell polarity complex component)
- PELI3 (pellino E3 ubiquitin protein ligase family member 3)
- MAP3K7 (mitogen-activated protein kinase kinase kinase 7)
- LY96 (lymphocyte antigen 96)
- PELI1 (pellino E3 ubiquitin protein ligase 1)
- PDZRN3 (PDZ domain containing ring finger 3)
- NGF (nerve growth factor)
- TRAF7 (TNF receptor associated factor 7)
- TLR8 (toll like receptor 8)
- MAGI3 (membrane associated guanylate kinase, WW and PDZ domain containing 3)
- UBE2N (ubiquitin conjugating enzyme E2 N)
- UBE2E3 (ubiquitin conjugating enzyme E2 E3)
- UBE2E2 (ubiquitin conjugating enzyme E2 E2)
- TNFSF9 (TNF superfamily member 9)
- MIB1 (MIB E3 ubiquitin protein ligase 1)
- IRF7 (interferon regulatory factor 7)
- TRAF4 (TNF receptor associated factor 4)
- IL1B (interleukin 1 beta)
- TOLLIP (toll interacting protein)
- TRAF2 (TNF receptor associated factor 2)
- UBE2T (ubiquitin conjugating enzyme E2 T)
- TIRAP (TIR domain containing adaptor protein)
- HSP90AA1 (heat shock protein 90 alpha family class A member 1)
- TLR9 (toll like receptor 9)
- UBE2D2 (ubiquitin conjugating enzyme E2 D2)
- HSP90AB1 (heat shock protein 90 alpha family class B member 1)
- PELI2 (pellino E3 ubiquitin protein ligase family member 2)
- NCF1 (neutrophil cytosolic factor 1)
- TLR4 (toll like receptor 4)
- UBE2D4 (ubiquitin conjugating enzyme E2 D4)
- IRAK1 (interleukin 1 receptor associated kinase 1)
- MYD88 (MYD88 innate immune signal transduction adaptor)
- IRAK3 (interleukin 1 receptor associated kinase 3)
- IL33R (interleukin 33 receptor)
- TRAP1 (TNF receptor associated protein 1)
- TRAF1 (TNF receptor associated factor 1)
- ZAP70 (zeta chain of T cell receptor associated protein kinase 70)
- TAB1 (TGF-beta activated kinase 1 (MAP3K7) binding protein 1)
- LNX1 (ligand of numb-protein X 1)
- UBE2D3 (ubiquitin conjugating enzyme E2 D3)
- TLR1 (toll like receptor 1)
- RNF41 (ring finger protein 41)
- TRAF6 (TNF receptor associated factor 6)
- SGK3 (serum/glucocorticoid regulated kinase family member 3)
- BIRC6 (baculoviral IAP repeat containing 6)
- UBE2V1 (ubiquitin conjugating enzyme E2 V1)
- IL1A (interleukin 1 alpha)
- MIB2 (MIB E3 ubiquitin protein ligase 2)
- UBE2D1 (ubiquitin conjugating enzyme E2 D1)
- TICAM2 (TIR domain containing adaptor molecule 2)
- RNF151 (ring finger protein 151)
- IL1RAP (interleukin 1 receptor accessory protein)
- TLR2 (toll like receptor 2)
- NGFR (nerve growth factor receptor)
- TAB2 (TGF-beta activated kinase 1 (MAP3K7) binding protein 2)
- TRAF5 (TNF receptor associated factor 5)
- DLG5 (discs large MAGUK scaffold protein 5)
- IL1R1 (interleukin 1 receptor type 1)
- IRAK2 (interleukin 1 receptor associated kinase 2)
